# glucagon receptor activity

Organism: Macaca mulatta
Source: Gene Ontology annotations
Aspect: molecular function
Evidence codes: IBA biological aspect of ancestor; IEA electronic annotation

Combining with glucagon and transmitting the signal across the membrane by activating an associated G-protein; promotes the exchange of GDP for GTP on the alpha subunit of a heterotrimeric G-protein complex.

Genes annotated directly (3):
- GCGR (glucagon receptor): enables, IBA; IEA
- GLP1R (glucagon like peptide 1 receptor): enables, IBA; IEA
- GLP2R (glucagon like peptide 2 receptor): enables, IBA

Identifier: GO:0004967
Parent terms: is a G protein-coupled peptide receptor activity
